Organism: Homo sapiens
Source: MSigDB 2026.2.Hs, WikiPathways

Members (6):
- ABCB1 (ATP binding cassette subfamily B member 1)
- BCL2L1 (BCL2 like 1)
- CDKN1A (cyclin dependent kinase inhibitor 1A)
- HIF1A (hypoxia inducible factor 1 subunit alpha)
- TP53 (tumor protein p53)
- WNT6 (Wnt family member 6)

Gene list: WP_LNCRNA_MEDIATED_MECHANISMS_OF_THERAPEUTIC_RESISTANCE
lncRNA mediated mechanisms of therapeutic resistance
Exact source: WP3672
